microRNA set: cellular response to nerve growth factor stimulus (GO:1990090)
Species: Homo sapiens
Database: miEAA, GO Annotations indirect mature

microRNAs (340):
hsa-let-7b-5p, hsa-let-7e-5p, hsa-miR-1-3p, hsa-miR-100-5p, hsa-miR-103a-2-5p, hsa-miR-105-5p, hsa-miR-106b-5p, hsa-miR-10a-3p, hsa-miR-10a-5p, hsa-miR-10b-5p, hsa-miR-1226-3p, hsa-miR-1228-3p, hsa-miR-122b-5p, hsa-miR-1255a, hsa-miR-1255b-5p, hsa-miR-125a-5p, hsa-miR-125b-5p, hsa-miR-126-3p, hsa-miR-1262, hsa-miR-1268a, hsa-miR-1268b, hsa-miR-1272, hsa-miR-1273h-5p, hsa-miR-1276, hsa-miR-1277-5p,
hsa-miR-128-3p, hsa-miR-129-5p, hsa-miR-1301-3p, hsa-miR-133b, hsa-miR-134-5p, hsa-miR-135a-3p, hsa-miR-138-2-3p, hsa-miR-138-5p, hsa-miR-143-3p, hsa-miR-149-3p, hsa-miR-149-5p, hsa-miR-151a-3p, hsa-miR-154-5p, hsa-miR-155-5p, hsa-miR-16-5p, hsa-miR-17-5p, hsa-miR-1827, hsa-miR-184, hsa-miR-185-3p, hsa-miR-185-5p, hsa-miR-188-5p, hsa-miR-18a-5p, hsa-miR-18b-5p, hsa-miR-190a-3p, hsa-miR-1915-5p,
hsa-miR-192-3p, hsa-miR-192-5p, hsa-miR-193b-3p, hsa-miR-196b-5p, hsa-miR-198, hsa-miR-199a-3p, hsa-miR-19a-3p, hsa-miR-19b-3p, hsa-miR-203a-3p, hsa-miR-203a-5p, hsa-miR-204-3p, hsa-miR-206, hsa-miR-20a-5p, hsa-miR-20b-5p, hsa-miR-211-3p, hsa-miR-219b-3p, hsa-miR-22-3p, hsa-miR-2276-3p, hsa-miR-25-3p, hsa-miR-26a-5p, hsa-miR-26b-5p, hsa-miR-27a-5p, hsa-miR-27b-3p, hsa-miR-29b-2-5p, hsa-miR-302a-3p,
hsa-miR-302b-3p, hsa-miR-302c-3p, hsa-miR-302d-3p, hsa-miR-302f, hsa-miR-30a-5p, hsa-miR-30b-3p, hsa-miR-30d-5p, hsa-miR-3120-3p, hsa-miR-3127-5p, hsa-miR-3145-5p, hsa-miR-3153, hsa-miR-3157-3p, hsa-miR-3175, hsa-miR-3179, hsa-miR-3191-5p, hsa-miR-3192-5p, hsa-miR-3202, hsa-miR-326, hsa-miR-329-3p, hsa-miR-330-3p, hsa-miR-330-5p, hsa-miR-335-3p, hsa-miR-335-5p, hsa-miR-337-3p, hsa-miR-339-5p,
hsa-miR-340-3p, hsa-miR-340-5p, hsa-miR-345-3p, hsa-miR-345-5p, hsa-miR-34a-5p, hsa-miR-34c-5p, hsa-miR-362-3p, hsa-miR-3620-3p, hsa-miR-3646, hsa-miR-365a-3p, hsa-miR-365a-5p, hsa-miR-365b-3p, hsa-miR-365b-5p, hsa-miR-3677-5p, hsa-miR-3689a-3p, hsa-miR-3689b-3p, hsa-miR-3689c, hsa-miR-374b-5p, hsa-miR-375-3p, hsa-miR-378a-3p, hsa-miR-378b, hsa-miR-378c, hsa-miR-378d, hsa-miR-378e, hsa-miR-378f,
hsa-miR-378h, hsa-miR-378i, hsa-miR-382-3p, hsa-miR-383-3p, hsa-miR-384, hsa-miR-3912-5p, hsa-miR-3926, hsa-miR-3941, hsa-miR-3942-3p, hsa-miR-3944-5p, hsa-miR-3975, hsa-miR-409-3p, hsa-miR-409-5p, hsa-miR-410-3p, hsa-miR-412-3p, hsa-miR-422a, hsa-miR-423-3p, hsa-miR-4270, hsa-miR-4287, hsa-miR-4306, hsa-miR-4312, hsa-miR-4314, hsa-miR-4319, hsa-miR-432-3p, hsa-miR-4324,
hsa-miR-4329, hsa-miR-4422, hsa-miR-4441, hsa-miR-4452, hsa-miR-4470, hsa-miR-4471, hsa-miR-4473, hsa-miR-4475, hsa-miR-4486, hsa-miR-451a, hsa-miR-4527, hsa-miR-4539, hsa-miR-4638-3p, hsa-miR-4638-5p, hsa-miR-4644, hsa-miR-4646-5p, hsa-miR-4660, hsa-miR-4668-5p, hsa-miR-4671-3p, hsa-miR-4684-5p, hsa-miR-4685-3p, hsa-miR-4689, hsa-miR-4696, hsa-miR-4701-3p, hsa-miR-4704-5p,
hsa-miR-4709-3p, hsa-miR-4720-5p, hsa-miR-4722-3p, hsa-miR-4722-5p, hsa-miR-4728-5p, hsa-miR-4732-3p, hsa-miR-4735-3p, hsa-miR-4742-3p, hsa-miR-4747-5p, hsa-miR-4757-3p, hsa-miR-4761-5p, hsa-miR-4762-3p, hsa-miR-4763-5p, hsa-miR-4768-3p, hsa-miR-4769-3p, hsa-miR-4772-3p, hsa-miR-4776-3p, hsa-miR-4786-5p, hsa-miR-4793-3p, hsa-miR-4793-5p, hsa-miR-4796-3p, hsa-miR-4799-5p, hsa-miR-483-3p, hsa-miR-485-3p, hsa-miR-487a-3p,
hsa-miR-487b-3p, hsa-miR-494-3p, hsa-miR-495-3p, hsa-miR-496, hsa-miR-5000-5p, hsa-miR-5002-5p, hsa-miR-5011-5p, hsa-miR-5047, hsa-miR-505-3p, hsa-miR-506-5p, hsa-miR-508-5p, hsa-miR-509-3p, hsa-miR-512-3p, hsa-miR-514a-5p, hsa-miR-518a-5p, hsa-miR-518c-5p, hsa-miR-5193, hsa-miR-5196-5p, hsa-miR-519d-3p, hsa-miR-520f-3p, hsa-miR-520g-3p, hsa-miR-520h, hsa-miR-527, hsa-miR-541-5p, hsa-miR-542-3p,
hsa-miR-548c-3p, hsa-miR-548q, hsa-miR-548s, hsa-miR-550b-3p, hsa-miR-551b-5p, hsa-miR-561-5p, hsa-miR-5690, hsa-miR-5692a, hsa-miR-5692b, hsa-miR-5692c, hsa-miR-585-3p, hsa-miR-603, hsa-miR-615-3p, hsa-miR-617, hsa-miR-619-5p, hsa-miR-625-3p, hsa-miR-625-5p, hsa-miR-636, hsa-miR-637, hsa-miR-642a-3p, hsa-miR-642b-3p, hsa-miR-645, hsa-miR-6503-3p, hsa-miR-6503-5p, hsa-miR-6506-5p,
hsa-miR-6510-5p, hsa-miR-6512-3p, hsa-miR-654-3p, hsa-miR-655-3p, hsa-miR-659-3p, hsa-miR-661, hsa-miR-670-5p, hsa-miR-6715a-3p, hsa-miR-6720-5p, hsa-miR-6727-3p, hsa-miR-6731-5p, hsa-miR-6733-5p, hsa-miR-6736-3p, hsa-miR-6736-5p, hsa-miR-6739-5p, hsa-miR-6741-5p, hsa-miR-6742-3p, hsa-miR-6744-5p, hsa-miR-6748-3p, hsa-miR-6750-5p, hsa-miR-6754-3p, hsa-miR-6754-5p, hsa-miR-6764-3p, hsa-miR-6771-3p, hsa-miR-6776-3p,
hsa-miR-6776-5p, hsa-miR-6779-5p, hsa-miR-6780a-5p, hsa-miR-6785-5p, hsa-miR-6787-3p, hsa-miR-6791-3p, hsa-miR-6798-5p, hsa-miR-6799-5p, hsa-miR-6805-5p, hsa-miR-6808-5p, hsa-miR-6809-5p, hsa-miR-6817-3p, hsa-miR-6817-5p, hsa-miR-6822-5p, hsa-miR-6824-3p, hsa-miR-6827-3p, hsa-miR-6829-3p, hsa-miR-6829-5p, hsa-miR-6830-5p, hsa-miR-6835-3p, hsa-miR-6837-3p, hsa-miR-6846-5p, hsa-miR-6848-5p, hsa-miR-6849-3p, hsa-miR-6859-3p,
hsa-miR-6864-5p, hsa-miR-6866-3p, hsa-miR-6873-3p, hsa-miR-6881-3p, hsa-miR-6882-3p, hsa-miR-6883-5p, hsa-miR-6885-3p, hsa-miR-6886-3p, hsa-miR-6893-5p, hsa-miR-6894-3p, hsa-miR-7-5p, hsa-miR-708-5p, hsa-miR-7106-5p, hsa-miR-7110-3p, hsa-miR-7113-3p, hsa-miR-7152-3p, hsa-miR-7515, hsa-miR-759, hsa-miR-760, hsa-miR-765, hsa-miR-766-3p, hsa-miR-769-5p, hsa-miR-7703, hsa-miR-7977, hsa-miR-8059,
hsa-miR-8063, hsa-miR-8066, hsa-miR-8085, hsa-miR-8485, hsa-miR-874-3p, hsa-miR-877-3p, hsa-miR-9-5p, hsa-miR-93-5p, hsa-miR-938, hsa-miR-940, hsa-miR-942-5p, hsa-miR-95-5p, hsa-miR-9500, hsa-miR-96-5p, hsa-miR-99a-5p
